Compound: chloroquine
Species: Homo sapiens
Database: DrugCentral

Targets (15):
- ADRA2A (adrenoceptor alpha 2A): pKi 5.36; gpcr
- ADRA2B (adrenoceptor alpha 2B): pKi 4.5; gpcr
- ADRA2C (adrenoceptor alpha 2C): pKi 5; gpcr
- APP (amyloid beta precursor protein): pIC50 5.16; unclassified
- BACE1 (beta-secretase 1): pIC50 5.16; enzyme
- CHRM1 (cholinergic receptor muscarinic 1): pKi 5.04; gpcr
- CHRM2 (cholinergic receptor muscarinic 2): pKi 5.33; gpcr
- CHRM3 (cholinergic receptor muscarinic 3): pKi 5.48; gpcr
- CHRM4 (cholinergic receptor muscarinic 4): pKi 5.24; gpcr
- CHRM5 (cholinergic receptor muscarinic 5): pKi 4.66; gpcr
- KCNH2 (potassium voltage-gated channel subfamily H member 2): pIC50 5.6; ion channel
- NQO2 (N-ribosyldihydronicotinamide:quinone dehydrogenase 2): pIC50 5.82; enzyme
- PRNP (prion protein (Kanno blood group)): pEC50 5.4; surface antigen
- SIGMAR1 (sigma receptor chaperone 1): pKi 7.1; membrane receptor
- TMEM97 (transmembrane protein 97): pKi 6.3; enzyme
